Organism: Mus musculus
Source: Gene Ontology annotations
Aspect: biological process
Evidence codes: IBA biological aspect of ancestor; IDA direct assay; IEA electronic annotation; IMP mutant phenotype; ISO sequence orthology; ISS sequence or structural similarity

Genes annotated directly (15):
- a (nonagouti): acts upstream of or within, IMP PMID:9548375
- Bloc1s3 (biogenesis of lysosomal organelles complex-1, subunit 3): involved in, ISS; IEA; ISO
- Bloc1s5 (biogenesis of lysosomal organelles complex-1, subunit 5, muted): involved in, ISS; IEA; ISO
- Bloc1s6 (biogenesis of lysosomal organelles complex-1, subunit 6, pallidin): involved in, ISS; IBA; IEA; ISO
- Dctn1 (dynactin 1): acts upstream of or within, IMP PMID:22275436
- Dctn2 (dynactin 2): acts upstream of or within, IMP PMID:22275436
- Gpr143 (G protein-coupled receptor 143): involved in, IEA; ISO
- Map2k1 (mitogen-activated protein kinase kinase 1): involved in, ISO; IEA
- Mreg (melanoregulin): acts upstream of or within, IDA PMID:22275436 | involved in, IEA; IBA
- Myo5a (myosin VA): acts upstream of or within, IMP PMID:11266473; IMP PMID:24721909; IDA PMID:9133672; IMP PMID:9548375
- Rab11a (RAB11A, member RAS oncogene family): involved in, IMP PMID:21291502; IBA; IEA
- Rab11b (RAB11B, member RAS oncogene family): involved in, IMP PMID:21291502; IEA
- Rab17 (RAB17, member RAS oncogene family): involved in, IMP PMID:21291502
- Rab1a (RAB1A, member RAS oncogene family): involved in, IMP PMID:22854043
- Rab27a (RAB27A, member RAS oncogene family): acts upstream of or within, IMP PMID:11266473

GO term: melanosome transport
The directed movement of melanosomes into, out of or within a cell, or between cells, by means of some agent such as a transporter or pore.
Identifier: GO:0032402
Parent terms: is a melanosome localization; is a establishment of melanosome localization; is a pigment granule transport
